Chorioretinal coloboma
Homo sapiens, Human Phenotype Ontology gene annotations

Absence of a region of the retina, retinal pigment epithelium, and choroid.

Identifier: HP:0000567
Synonyms: Birth defect that causes a hole in the innermost layer at the back of the eye; Choroidoretinal coloboma
Parent terms: is a Abnormal chorioretinal morphology; is a Coloboma
Child terms with annotated genes: Inferior chorioretinal coloboma (1)

Genes with this phenotype in their diseases (52):
- SHH (sonic hedgehog signaling molecule): microphthalmia, isolated, with coloboma 5 (OMIM:611638)
- DPYSL5 (dihydropyrimidinase like 5): 3C syndrome (ORPHA:7, occasional)
- ZEB2 (zinc finger E-box binding homeobox 2): Mowat-Wilson syndrome (OMIM:235730)
- PORCN (porcupine O-acyltransferase): focal dermal hypoplasia (OMIM:305600); Focal dermal hypoplasia (ORPHA:2092, frequent)
- ZNF423 (zinc finger protein 423): Joubert syndrome with oculorenal defect (ORPHA:2318, frequent)
- CHD7 (chromodomain helicase DNA binding protein 7): CHARGE syndrome (ORPHA:138, frequent)
- NR6A1 (nuclear receptor subfamily 6 group A member 1): oculovertebral syndrome (OMIM:621277, 7/12)
- RBP4 (retinol binding protein 4): microphthalmia, isolated, with coloboma 10 (OMIM:616428, 2/15)
- RPGRIP1L (RPGRIP1 like): Joubert syndrome with hepatic defect (ORPHA:1454, frequent)
- CCDC22 (CCC complex scaffolding subunit CCDC22): 3C syndrome (ORPHA:7, occasional)
- ZNF668 (zinc finger protein 668): neurodevelopmental disorder with poor growth, large ears, and dysmorphic facies (OMIM:620194, 1/3)
- SEMA3E (semaphorin 3E): CHARGE syndrome (ORPHA:138, frequent)
- PAX6 (paired box 6): Microphthalmia/Coloboma 12 (OMIM:120200)
- HHAT (hedgehog acyltransferase): Chondrodysplasia-difference of sex development syndrome (ORPHA:1422, frequent)
- CHN1 (chimerin 1): Duane retraction syndrome (ORPHA:233, occasional)
- BCOR (BCL6 corepressor): microphthalmia, syndromic 1 (OMIM:309800); Microphthalmia, Lenz type (ORPHA:568, frequent)
- NAA10 (N-alpha-acetyltransferase 10, NatA catalytic subunit): microphthalmia, syndromic 1 (OMIM:309800); Microphthalmia, Lenz type (ORPHA:568, frequent)
- GDF3 (growth differentiation factor 3): Klippel-Feil syndrome 3, autosomal dominant (OMIM:613702)
- SIX6 (SIX homeobox 6): colobomatous optic disc-macular atrophy-chorioretinopathy syndrome (OMIM:212550, occasional)
- PIGL (phosphatidylinositol glycan anchor biosynthesis class L): CHIME syndrome (OMIM:280000, 2/8)
- TMEM237 (transmembrane protein 237): Joubert syndrome with oculorenal defect (ORPHA:2318, frequent)
- AKT1 (AKT serine/threonine kinase 1): Proteus syndrome (ORPHA:744, occasional)
- MPDZ (multiple PDZ domain crumbs cell polarity complex component): hydrocephalus, nonsyndromic, autosomal recessive 2 (OMIM:615219, 2/4)
- WASHC5 (WASH complex subunit 5): 3C syndrome (ORPHA:7, occasional)
- TMEM67 (transmembrane protein 67): Joubert syndrome 6 (OMIM:610688); Joubert syndrome with hepatic defect (ORPHA:1454, frequent)
- YAP1 (Yes1 associated transcriptional regulator): coloboma, ocular, with or without hearing impairment, cleft lip/palate, and/or impaired intellectual development (OMIM:120433, 8/10); Uveal coloboma-cleft lip and palate-intellectual disability (ORPHA:1473, very frequent)
- FZD5 (frizzled class receptor 5): microphthalmia/coloboma 11 (OMIM:620731, 8/11)
- MAX (MYC associated transcriptional regulator X): polydactyly-macrocephaly syndrome (OMIM:620712, 1/2)
- VPS35L (VPS35 endosomal protein sorting factor like): Ritscher-Schinzel syndrome 3 (OMIM:619135, 2/2); 3C syndrome (ORPHA:7, occasional)
- CEP290 (centrosomal protein 290): Joubert syndrome with oculorenal defect (ORPHA:2318, frequent)
- HMGB3 (high mobility group box 3): X-linked colobomatous microphthalmia-microcephaly-intellectual disability-short stature syndrome (OMIM:300915, 1/1)
- CLDN19 (claudin 19): Primary hypomagnesemia with hypercalciuria and nephrocalcinosis with severe ocular involvement (ORPHA:2196, very frequent)
- TMEM216 (transmembrane protein 216): Joubert syndrome 2 (OMIM:608091); Joubert syndrome with oculorenal defect (ORPHA:2318, frequent)
- CC2D2A (coiled-coil and C2 domain containing 2A): COACH Syndrome 2 (OMIM:619111, 1/1); Joubert syndrome with oculorenal defect (ORPHA:2318, frequent); Joubert syndrome with hepatic defect (ORPHA:1454, frequent)
- SIX3 (SIX homeobox 3): holoprosencephaly 2 (OMIM:157170, 1/4)
- SPTBN1 (spectrin beta, non-erythrocytic 1): developmental delay, impaired speech, and behavioral abnormalities (OMIM:619475, 1/29)
- BMP4 (bone morphogenetic protein 4): Microphthalmia with brain and digit anomalies (ORPHA:139471, frequent)
- TMEM231 (transmembrane protein 231): Joubert syndrome with oculorenal defect (ORPHA:2318, frequent)
- WAC (WW domain containing adaptor with coiled-coil): Facial dysmorphism-developmental delay-behavioral abnormalities syndrome due to 10p11.21p12.31 microdeletion (ORPHA:284169, occasional)
- SALL4 (spalt like transcription factor 4): Duane retraction syndrome (ORPHA:233, occasional); Acro-renal-ocular syndrome (ORPHA:959, occasional)
- INPP5E (inositol polyphosphate-5-phosphatase E): Joubert syndrome 1 (OMIM:213300); Joubert syndrome with hepatic defect (ORPHA:1454, frequent)
- TBX22 (T-box transcription factor 22): Abruzzo-Erickson syndrome (ORPHA:921, frequent)
- RERE (arginine-glutamic acid dipeptide repeats): RERE-related neurodevelopmental syndrome (ORPHA:494344, occasional)
- HMX1 (H6 family homeobox 1): oculoauricular syndrome (OMIM:612109, 1/3)
- DACT1 (dishevelled binding antagonist of beta catenin 1): Townes-Brocks syndrome (ORPHA:857, occasional)
- ACTB (actin beta): Baraitser-Winter syndrome 1 (OMIM:243310)
- GZF1 (GDNF inducible zinc finger protein 1): joint laxity, short stature, and myopia (OMIM:617662, 2/5)
- C12orf57 (chromosome 12 open reading frame 57): temtamy syndrome (OMIM:218340, 3/5)
- SALL1 (spalt like transcription factor 1): Townes-Brocks syndrome 1 (OMIM:107480); Townes-Brocks syndrome (ORPHA:857, occasional)
- TMEM138 (transmembrane protein 138): Joubert syndrome with oculorenal defect (ORPHA:2318, frequent)
- MAFB (MAF bZIP transcription factor B): Duane retraction syndrome (ORPHA:233, occasional)
- OTX2 (orthodenticle homeobox 2): syndromic microphthalmia type 5 (OMIM:610125, 1/1)

Further genes annotated to more specific terms (1):
ABCB6
